phosphoglycerate kinase activity
Macaca mulatta, Gene Ontology annotations

Catalysis of the reaction: 3-phospho-D-glycerate + ATP = 3-phospho-D-glyceroyl phosphate + ADP + H+.

Identifier: GO:0004618
Parent terms: is a kinase activity; is a phosphotransferase activity, carboxyl group as acceptor
Aspect: molecular function
Evidence codes: IBA biological aspect of ancestor; IEA electronic annotation

Genes annotated directly (3):
- LOC704249 (phosphoglycerate kinase 1 pseudogene): enables, IBA; IEA
- PGK2 (phosphoglycerate kinase 2): enables, IBA; IEA
- PGK1 (phosphoglycerate kinase 1): enables, IEA; IBA
